GO term: L-aspartate transmembrane transport
Species: Drosophila melanogaster
Database: Gene Ontology annotations
Description: The directed movement of L-aspartate across a membrane by means of some agent such as a transporter or a pore.
Identifier: GO:0070778
Parent terms: is a aspartate transmembrane transport; is a L-alpha-amino acid transmembrane transport
Aspect: biological process
Evidence codes: IC inferred by curator; IDA direct assay; IEA electronic annotation

Genes annotated directly (2):
- Eaat2 (Excitatory amino acid transporter 2): involved in, IC PMID:10704415
- aralar1 (aralar1): involved in, IDA PMID:33497735

Genes annotated directly: involved in, IEA (4):
Eaat1, GC1, GC2, Ucp4A
